Organism: Candida dubliniensis CD36
Source: Gene Ontology annotations
Aspect: molecular function
Evidence codes: IEA electronic annotation

Genes annotated directly (2):
- DNA2: enables, IEA
- PIF1: enables, IEA

Further genes annotated to more specific terms (3):
- MCM6
- CDC47 (DNA replication licensing factor MCM7)
- CDC54

GO term: single-stranded DNA helicase activity
Catalysis of the reaction: ATP + H2O = ADP + phosphate, in the presence of single-stranded DNA; drives the unwinding of a DNA helix.
Identifier: GO:0017116
Synonyms: single-stranded DNA-dependent ATP-dependent DNA helicase activity; single-stranded DNA-dependent ATPase activity; ssDNA-dependent ATP-dependent DNA helicase activity; ssDNA-dependent ATPase activity
Parent terms: is a DNA helicase activity
Child terms with annotated genes: single-stranded 3'-5' DNA helicase activity (3)
